# BORON

Organism: Homo sapiens
Source: DSigDB
Evidence: text mining of abstracts

Genes named with it (15):
- HMGN4 (high mobility group nucleosomal binding domain 4): PMID 22126312, 24711294, 22038936, 21619055, 24644039, 20104896
- PMP2 (peripheral myelin protein 2): PMID 22731108, 22129100, 24032346, 22168307, 20397685, 20155960
- DNER (delta/notch like EGF repeat containing): PMID 21723722, 21211905, 21664044, 21316729, 23915389
- CFB (complement factor B): PMID 23422949, 24918354, 25090690, 24888785, 24222316, 24043869
- NOC2L (NOC2 like nucleolar associated transcriptional repressor): PMID 21207566, 24201444, 20857970, 21922080, 22933268
- SLC7A1 (solute carrier family 7 member 1): PMID 22592001, 24530163, 20957501, 21899875, 20569927, 23779070
- TRAPPC9 (trafficking protein particle complex subunit 9): PMID 21088764, 23729295, 21087014, 21993200, 23318906, 20304458
- TNFAIP1 (TNF alpha induced protein 1): PMID 24807809, 24773592, 24116619, 23677220, 24353065
- CYLD (CYLD lysine 63 deubiquitinase): PMID 21210031, 24595110, 20112900, 21664044, 24345282, 20701966
- SLC25A16 (solute carrier family 25 member 16): PMID 20371186, 22096223, 23219853, 22818949, 24604345
- CXCR1 (C-X-C motif chemokine receptor 1): PMID 21691641, 24287586, 20379976, 24032757, 23780626, 22731108
- BCL2 (BCL2 apoptosis regulator): PMID 24307016, 23334699, 24974804, 23527236, 21122152
- TYRP1 (tyrosinase related protein 1): PMID 24360862, 22263798, 24387908, 19735988, 21840244, 24936788
- MAS1 (MAS1 proto-oncogene, G protein-coupled receptor): PMID 22456532, 20818801, 21567574, 20232820, 23281937, 21381776
- NDUFAF7 (NADH:ubiquinone oxidoreductase complex assembly factor 7): PMID 24364421, 20387846, 22948445, 21557585, 24983836
